Term: right atrium (part 1 of 2)
Species: Rattus norvegicus
Database: TISSUES (Jensen lab), experiments channel; confidence from 1 to 5
Description: The right atrium receives deoxygenated blood from the body through the vena cava and pumps it into the right ventricle which then sends it to the lungs.
Identifier: BTO:0001703
Parent terms: part of atrium
Aspect: BrendaTissueOBO

Genes annotated directly: confidence 1, Cardiac proteome (6619):
Ptgs1, Retreg1, Kcnip2, Nacc1, Heatr3, Pcbd2, Ogfod3, Bysl, Tbc1d13, Usp16, Rpl37a-ps1, Nedd8, Piezo1, Nup37, Ctnna2, Krtcap2, Them7, Dnajb1, Atxn7, Nfatc1, Cmc2, Uaca, Smc4, Yme1l1, Rtn4ip1,
Cers5, Utrn, Med23, Ggps1, Matn2, Zfyve9, Hspb8, Ankrd52, Ube2m, Smcr8, Ptpn12, Tamm41, Cep170b, Syngr3, Strip1, Mocs2, Enpp1, Pecr, Gnai1, Ssna1, Eml1, Adrm1, Eng, Ushbp1, Slc12a2,
Gbp2, R3hcc1, Or51ag1, Rbpms2, Eif3k, Phka1, Khnyn, Smim1, Xirp1, Psmb5, Sugp2, Vamp8, Cxadr, Zw10, Bola1, Srp68, Nhlrc1, Agxt2, Ntaq1, Isca2, Rpusd4, Mrps31, Map3k5, Eml2, Ubr2,
Acaa1a, Ndufab1, Cstf2, Sfswap, Tesc, Ifi35, Camk1, Ubtd1, ENSRNOP00000041638, Sulf2, Fam98a, Atl3, Ero1b, Psma5, Sympk, Fmnl3, Khdrbs1, Rars2, Usp25, Snx2, Nos1, Akr1c12l1, Top1mt, Ubac1, Ncf1,
Sgcd, Huwe1, mt-Co1, Mtfr2, Mrps11, Sult1a1, Golim4, Pbrm1, C1r, Fbxl20, Vamp7, Hspa12a, mt-Co3, Rock1, Itm2b, App, Snx8, Cox10, Tgfbrap1, Ppp6c, G6pd, Rab2a, Adpgk, Agap1, Vps28,
Dync1li1, Prmt9, Snrpa1, Araf, Hm13, Ptges2, Ahcyl2, Hs1bp3, Snap25, Fhip2a, Phpt1, Myh10, Rab8b, Mapk15, Erp29, Mbl1, Acat2l1, Fsd2, Mrpl55, Pitpnb, Hagh, Gbp5, Nat1, Flcn, Gmppb,
Tfcp2, Rb1cc1, Rgl2, Stxbp5, Rae1, Epb42, Map1b, Akap12, Lmbrd2, U2af1, Iqgap1, Sp110, Gns, Nceh1, Nup210, Acin1, Clec1b, Zfp384, Mitd1, Dynlrb1, Elp4-ps1, Naa25, Pck1, Plin1, Rnf31,
Rbm10, Hexim1, Inppl1, Macrod1, LOC100911750, Igf1, Rpl27al3, Cadm4, Nol7, Hcn4, Sde2, Apol9a, Hras, Arrb2, M0R6W5_RAT, Pla2g4b, Trim5, Gata6, Trim63, Snx21, Atp2b2, Ncbp2, Cyp2c23, Sncb, Trak1,
Tbpl1, Marcks, Inpp5k, Mre11, Ift25, C4bpb, Cdk5, Pdcl3, Fhl2, C7h19orf25, Sirpa, Ppp4r4, Inpp4b, Emc2, St3gal5, Nup188, Slc15a4, Chm, Dcp1a, Abcc9, Mrps16, Wdr18, Scamp2, Slc38a1, Aif1l,
Napg, Smarcd2, Gsr, Mettl9, Slc8a1, Rlig1, Tgfb1i1, Pars2, Il4r, Elavl1, Aox1, Mtx1, Ipp, Sirt3, Setd3, Efcab14, Nop9, Cox6a1, Neu1, Abcc4, Apba1, Cfap53, Nif3l1, Pdxkl1, Tbca,
Tbcel, Tmem87a, Mnda, Cyp2d4, Fbxo38, Gsdmd, Man2c1, Colec12, Epm2a, Fbxo6, Ap1g2, Lgr6, Otud4, Lactb2, Mug2, Nmi, Igsf1, Slain2, Mapkapk2, Ubqln4, Kdm1a, Ikbkg, Rilpl2, Cyp27a1, Crkl,
Arl8b, Rpl14, Uchl3-ps1, Pkhd1l1, Abca2, Efemp1, Tprkb-2, Taf9b, Spr, Smchd1, Copb1, Prox1, Bag2, Drg1, Rps17l3, Lage3, Acacb, Timm17b, Faim, Smap2, Irf3, Cpb2, D3ZBB2_RAT, ENSRNOP00000048585, Hnrnpa0,
Snrpd2, Scel, Atp1a3, Bcs1l, Dgkh, Rbm6, Cfap46, Atxn1l, Gusb, Trim25, Ndufb11, Pxylp1, Abi2, Eepd1, Meis1, Slc35f6, Fxr2, Rbpms, Mcur1, Rbm26, Bcl2, Dsc2, Rhbdf1, Edf1, Acot9,
Zfand6, Fip1l1, Crp, Eif5a2, Plin5, Wdfy1, Mrpl43, Dlg1, Akap7, Etf1, Tgm2, Myh11, Fbxw5, Rufy2, Ddhd1, Mrps5, Dcaf8, Rps3a, Pip4k2a, Cdh11, Washc5, Tefm, Copz1, Kif1b, mt-Nd2,
Trim35, Ppp1r10, Adam19, Nkap, Bin2, Abraxas2, Siae, Gsta4, Pxn, Gnal, F1LTY5_RAT, Ddr1, Aldh1a3, Rps25, Xpnpep3, Thbd, Srp54a, Ctdsp1, Pls1, Crabp2, Rab27b, Zdhhc13, Clpb, Prrc2a, Vps13d,
Tox4, Rbm27, Endog, Exosc1, Traf5, Pgrmc2, Commd5, Cops6, Col3a1, Aknad1, Pop1, Cstb, Ctsa, Ppp1r13l, Zbtb20, Cox19, Afmid, Tlk2, Aox2, Cacfd1, Tmem119, Ccdc43, Tubal3, Ncoa1, Yy1,
Dpt, Rbbp5, Dennd1b, Rbms1, Klc2, Api5, Elmo2, Nenf, Ezr, Man1a1, Fam89b, Baz1b, Mtg1, Prps1l3, Pcif1, Mat2b, Nefl, Nosip, C1h11orf58, Las1l, Cpe, Vcam1, Slc25a34, Crybb1, Eif2b3,
Cops4, Phkg1, Mettl17, D3ZFF8_RAT, Fastk, Rpl18a, Ppt2, Selenot, Git2, Slc25a36, Tyw3, Vamp3, Rsu1, Ppp6r3, Tbl1x, Nup155, Psme3ip1, Praf2, Herc1, Nsfl1c, Timm8b, Samm50, Jun, Tafazzin, D4A3L8_RAT,
Cd36l1, Nup88, Rbms3, Bod1l1, Rab21, Phax, Tmem41a, Mief2, Ednra, Mief1, Rheb, Mapk14, Usp2, Mpc1, Mospd2, Cfp, Pdha1, Traf7, Plcl1, Cuedc1, Dhrs3, Nln, Trafd1, Stim2, Apol7bl1,
Igsf3, Gabpb2, Kcnq1, Wdsub1, Akr7a2, Cox7a2l, Vta1, Tbc1d10b, Tfeb, Itgad, Pi4k2a, Eny2, Glul, Tmem161b, Dtna, Abcb9, Cd163, Ctla2a, Psmd11, Castor2, Gdap2, Diaph2, Qrsl1, C5h1orf174, Rps28,
Nemf, Atp9a, F1M265_RAT, Larp4, Cacnb3, Col15a1, Fblim1, Arfip1, Cnksr2, Chmp6, Prkd1, F12, Adgrf5, Palmd, Thoc2, Virma, Lrrc14, Ina, Aldh16a1, Scyl3, Stam2, Rnf8, Bax, D3ZEN2_RAT, Map4k4,
Gtf2i, Bri3bp, Dpp9, Carnmt1, Wdr81, Hspa1a, Txlng, Entpd1, Abr, Atm, Slc4a2, Gcc1, Glrx2, Pafah1b2, Antxr2, F1M3U4_RAT, Krt8, Sbds, Cyb5r4, Coq10b, Col6a2, Plaa, Sv2a, Ogfr, Fkbp2,
Rapgef1, Mbd1, Arsb, Nup54, Hip1r, Fyn, Ahsa1, Pde3a, Ubr3, Asb9, Usp46, Mix23, Pex6, Fis1, Lamb2, Gid8, Cndp1, Gnl3l, As3mt, Btk, Numb, Stat3, Cndp2, Ncdn, Lsm6,
Commd4, Dkc1, Brap, Naa35, Man1a2, Pabpc4, Eif3f, Cog5, Ssu72, Pdcd6, Atp6ap1, Fam185a, Wdr3, Shmt2, Tspan9, Arpc5, M0R4X3_RAT, Rad52, Tmem259, LOC100911374, Kcnj3, Dmxl2, Lima1, Dip2b, Rab35,
Cds2, Rab29, Gabarap, Pdzd11, Hnrnpr, Pdrg1, Ethe1, Eif3i, Fars2, Psmf1, Pdf, Atf7, Rp2, Csnk1e, Naa15, Cpa3, Bdh2, Gfpt2, Trpc4ap, Jmjd8, Abcf1, Sel1l, Pkn1, Fbxl22, Arsa,
Palm2akap2, Ndufb4, Lgals9, Dctn1, Papola, LOC100912030, Scn9a, Cox17, Col5a2, Ctnnd1, Srsf3, Dohh, Sars1, C6, Adsl, Ewsr1, Gipc2, Ldhd, Faahl, Prcc, Otud7b, Bms1, Poglut3, Sh3bp1, Cstf2t,
Rfesd, Fbxl4, Snx7, D3ZU48_RAT, Cadm1, D4ACR1_RAT, Smpd1, Dis3, Nfs1, Zdhhc3, Dhrs7l1, Lmo7, Uvrag, Rprd1b, Ube3c, Atl2, Ube2b, Sash1, Dbr1, Tp53rkb, Cyc1, Saraf, Oplah, Atad3a, ENSRNOP00000067859,
Septin11, Zc3h7a, Dus3l, C8b, Pold2, Hdac2, Pcbd1, Lrba, Herc2, Top3b, Slc25a24, Tns2, Ranbp3, S1pr1, C5, Fcna, Scrn2, Dtd2, Stbd1, Chmp2b, Rcc2, Jmjd6, Sirt2, Rhoq, Man2a2,
Reep3, Pithd1, Higd1a, Cend1, Pnpo, Acadsb, Mgmt, Lin7c, Ube2e3, Vps37a, Postn, Il33, Pelp1, Dph1, Cdip1, Wwox, Slc25a1, Irak1, Necap2, Mrpl11, Fez2, Timp3, Abhd11, Ap3m2, Mrpl47,
Ppfia1, Washc4, Rin3, Ulk3, Il11ra1, Slc25a29, Srgap2, Pik3c2b, Slc25a15, Ubr5, Ints13, Ergic3, Mst1r, Vps26c, Mad2l1, Scamp4, Rwdd1, Cfi, Ucp3, Fam184a, Ncbp3, Lig4, Acly, Hspa12b, Herc3,
Cbx5, Cbr1l2, Xpnpep2, RT1-CE16, Slc18a2, Apcs, Cited1, Pex5l, Kiaa0930, Amt, Bod1, Zfp428, Sec61g, Cmtr1, Actr3b, Lman1, Ttr, Gnai2, Nrbp1, Nolc1, Klhl24, Igfbp3, Mtr, Arhgap29, Mtor,
Elac2, Bdh1, Zfp511, Cdh5, Itgal, Csnk2a1, Heph, RT1-Ba, Ccdc134, Dffb, Selp, Wbp4, Sdhd, Eftud2, Rnf25, Mob2, Prdx4, Hpcal4, S1pr2, Gng11, Fasn, Xrcc5, Ptpra, Lnpk, Sumf1,
Ablim3, Ktn1, Rem1, F1M4R1_RAT, Sv2c, Sgca, Npm3, Chchd1, Vil1, Nod1, Rad23a, Gdpd1, Cidea, Phykpl, Dhx57, Spg21, Smarcd1, Dbnl, Wtap, Psme3, Slc44a1, Klhl31, Iah1, Rpl5, Cpeb2,
Lysmd3, Mecr, Fmc1, Ankrd1, Ankrd26, Bzw1, Exosc10, Edem3, Tmem87b, Q7TP34_RAT, Bloc1s2, Rbfa, Drg2, Rabggta, Rab11fip2, Akr1a1, Spcs1, Polr2d, Tsc22d1, Acp6, Zbtb45, Add3, Fkbp7, Myof, Ntpcr,
Ppm1f, Tnpo2, Smug1, Scyl1, Tbcc, Marchf5, Epn1, Lmcd1, H1f5, Gfra1, Pabir1, Abcb5, Csnk1g3, Snrnp70, D3ZPV5_RAT, Sgce, Mtrf1, Rab10, Med29, Fam162a, Aldh1a2, Ndufs8, Mlip, Nbeal1, Cyria,
Apom, Asb6, Rabac1, Mdp1, Nudt19, Mov10, Hnrnph2, Acy3, Zmynd8, Slc2a4, Elp3, Fxyd2, Sfnl1, Itga2b, Smim13, Rac1, Hgs, Igkvl15, Yipf4, Masp2, Rcc1l, Rac2, Rpap1, Sdc3, Alcam,
Acot7, Kif13b, Specc1l, Prpf31, Atp11c, Ppp1r12b, Tars1, Zzef1, Eps15l1, Mib1, Srrm2, Mms19, Tuba1c, mt-Nd5, Mrpl33, D3ZA49_RAT, Lgmn, Acss3, Map2k1, Pde6d, Pcyt2, Cd5l, Ufsp1, Elp2, Dhx32,
Pik3r1, Pde4a, Fgf12, Impact, Slc25a21, Pxk, Trabd, M0RBP7_RAT, Dnajc30, Dmac2, Gnpnat1, Cfb, Ola1, Chchd6, Eif3c, A0A1W2Q6M9_RAT, Gmppa, Cmpk1, Dync1li2, Smad4, Pdzk1, Mtrf1l, Mlh1, Erbin, Apbb2,
Arf5, C3h9orf78, Mapk3, Dpp4, Fubp1, Ahctf1, D3ZZ08_RAT, Atp8a1, Acad8, Deptor, Gmds, Zfp598, Ces1d, Tenm4, Mrpl23, Cdc42, Mcm2, Chchd3, Setd6, Thumpd3, Qrich1, Cby2, Cyp4v3, Alkbh7, Kptn,
Lama5, Atp23, Alox5, Cnot2, Nmnat3, Rangrf, Akap8l, Cd74, Rps24l7, Nek9, Pdpk1, Rbp7, Fkbp8, Arhgap6, Filip1l, Rtn2, Ap3b1, Nt5c1a, Elp6, Snx1, Tpm2, Ndufs7, Rps27l, Psmd4, B4galt1,
Akap1, Dars1, Idua, Mrpl17, Lrig1, Pxdn, C17h5orf24, Nisch, Ndufa11, Hscb, Gtf3c1, Tarbp2, Gm2a, Rab2b, Arhgap24, Tubb2a, Angptl3, Slc35f5, Syn2, Pip4p2, Bbs1, Tpd52l2, C8a, Mark1, Mtif3,
Tbx5, Akap10, Arid1a, Stxbp3, Mblac2, Ralgapa2, Sh3bgrl, Polr1f, Nt5m, Fads2, Pag1, Pias2, Snx27, Mrpl21, Kif16b, Psd3, Pik3ap1, Myo9b, Psmb10, Acsf3, Nelfa, Gfod1, Ccdc69, Cbfb, Dazap1,
Eif2b2, Clec10a, Tspan6, Ube2f, Spp2, Dennd3, Mrpl58, Yes1, Vps54, Far1, Nfkbia, Myh14, Fryl, Mapk8ip3, Tmem160, Gpn1, Rap1gds1, Nudcd3, Nap1l5, Mcm4, Nubp1, Slc9a6, Atp6v0d1, Camsap1, Mrpl37,
Snx9, Bpi, Dusp28, St7, Sh3bgr, Mrpl16, Hebp1, Txndc17, Zeb1, Cdc123, Sf1, Kpna2, Islr, Mfap5, Ric8a, Fmod, Plin2, Lgals3, Smpdl3a, Ccz1, Use1, Mia2, Mtfr1l, Rcbtb2, Grn,
Tagln, Timm8a2, Camsap2, Clec16a, Clta, Mt1a, Mettl3, Tbc1d22a, Aars1, Lancl2, Gnai3, Tomm5, Birc6, Nedd1, Trmt10c, Pold1, Tmco1, Trappc8, Rufy1, Ssb, Commd7, Esrra, Cox8b, Eif1ad, Pcbp4,
Pacs2, Ppp1r3a, Fkbp15, RT1-Bb, Sec16a, Rbm25l1, Wdr7, Cd55, Dync2h1, Exd2, Fastkd2, Rcn1, ENSRNOP00000057378, Gltp, Bche, Chn1, Mtmr3, Cetn2, Dnph1, Comt, LOC108348326, Hacd3, Taf10, Gtf3c5, Rimoc1,
Cdc42se2, Atp2b1, Thbs1, Tp53bp1, Nudt10-2, Ralgps2, Scn5a, Cd59b, Smarca2, Ighmbp2, Pah, Ube2q1, Wasf2, Atg4b, Srsf5, Rnf40, Plekho2, Vti1b, Cdk13, Dpp7, Ulk1, Ttc5, Ublcp1, Slc35a3, Mta1,
Vsnl1, Ly6g6f, Tmed8, Plod1, Dpf3, Copg1, Vat1, Mknk1, Rnls, Tmem41b, C1galt1c1, Gla, Cd82, Sec11c, Icam2, Vwa7, Prkaa1, Miso1, Vezt, Proz, Eif4a3, Frg1, D3ZC89_RAT, Nampt, Ptp4a2,
Coasy, Prmt1, Egflam, Vrk1, Svil, Enpp3, Rnf14, Pik3ca, Mlf1, Retreg3, Fcer1g, Zfand1, Ppp2r5c, Dock7, Ptpa, Casz1, Grhpr, Tdp2, Dnajb9, Ttc7b, Agt, Ube2g1, Twf2, Crocc, Irf2bpl,
Smoc1, Mthfr, Strip2, Msi2, Vcan, Csrp2, Eogt, Ufm1, Zwint, Utp6, Cadps, Fgfr1, Abca8a, Cnih4, Nudcd1, Yars2, Camk1d, Aldh1l2, Mthfd1l, Stk26, Cox7b, Ube2a, Abcg3l1, Lsg1, Ndufb2,
Hmgn3, Zmiz1, Anp32e, Sparcl1, Szrd1, Niban1, Qng1, Ndst1, Txlnb, Rragc, Acta1, Kif3b, Pum1, Pdlim4, Reep1, Isy1, Rab3il1, Kctd10, Serpinb1a, Ptprg, Ptprj, Vps36, Psme4, Mrpl4, Amdhd2,
Agrn, Abat, Ctdp1, Clec3b, Ltbp4, Cnbp, Magi3, Tbc1d8, Arl6, Armcx3, Gstt2, Cdh1, Rdx, Tbc1d4, Rilp, Ppp6r1, Riox2, Prkaa2, Rpl10a, Cd2bp2, Cop1, Mrpl2, Pbx2, Sdf2l1, Mettl16,
Ikbkb, Sh3kbp1, Tk2, Lsm8, Cd9, Ca5b, S100a6, Rpl17-ps16, Bid, Isca1, Acot3, Akr1e2, Hip1, Tm9sf3, Ipo4, Lrsam1, Pdgfrb, Rptor, L3hypdh, Vbp1, Pex2, Dkk3, Rab1a, Bop1, Smyd4,
Ncam2, Timp2, Rxrb, Agpat1, Sp100, Chchd10, Arhgef37, Ppip5k2, D4A3D1_RAT, Ago4, Ppil1, Neurl2, Gpaa1, Phldb2, Ntmt1, Blmh, Fbxw2, Rap1a, Igfals, Cbl, Mrpl22, Mrpl28, Stau1, Rps11, Guk1,
Cmtm4, Nrbp2, Tmco4, Ythdc2, Casp6, Akap17a, E9PTN6_RAT, Anapc2, Lonp2, Snx33, Zbtb7a, Slc7a14, Ttc39b, Mindy1, Coxfa4l3, Atp6v1h, Mrpl32, Osbp2, Stambp, Timm21, Khk, Cars1, Washc2c, Agk, Kank2,
Uimc1, Gtf3c4, Hspb3, Rars1, Stx5, Arfip2, Ubxn7, Naa30, Pibf1, Dgkz, Lyn, Cd81, Tulp3, Ass1, Dnajc2, S100a11, Rnmt, Polr1b, Tmem223, Trappc13, Ptmal5, Creld1, Add1, Msrb3, Dpep1,
Slc2a13, Sfxn4, Polr2g, Dab2, Abhd18, Emilin2, Cops7b, Hdac3, Chchd7, Nap1l4, Ociad2, Cttn-2, Slc33a1, Ddrgk1, Lrch4, Ube2d3, Mrps35, Psma6, Gmfg, Trmt2a, Uros, Prxl2b, Pld1, Cpsf2, Mrps25,
Nme1, Ubr1, Hlcs, Adgrl2, Gtpbp1, Trdn, Nudt9, Smpdl3b, Was, Dnmbp, Gphra, Rit1, Ppm1h, Pcmtd2, Trappc10, Nek7, Daglb, Cc2d1b, Grb10, Stx17, Parvb, Lmnb2, Rab9a, Gstk1, Eif5b,
Mrpl13, Vwf, Rpl38-ps2, B4galt4, Eif4enif1, Col4a5, Ankrd13a, Mbd2, Cdc42bpa, Uck2, Azgp1, Ncald, Ca3, Echdc2, Pawr, Sepsecs, Fus, Efl1, Bccip, Rsrc2, RT1-Da, M0RBK4_RAT, C1s, Gtf2b, Wls,
Gpc4, Alyref, Ube3b, Iscu, Cilp, Tmem50b, Nup35, Diaph1, Man1c1, LOC100911874, Rad23b, Supt7l, Ubash3b, C10h5orf15, Synm, Uqcr11, Galk1, Eif2b4, Prss3, Cept1, Mars1, Capn7, Atp2a1, Gtf2a2, Trappc5,
Galnt18, F1LWD0_RAT, Upk1b, Cryz, Cyp2u1, Aftph, Crnkl1, Rps13, Tmx2, Afap1l1, Rnf5, Psma3, Paqr9, Apoc1, Mroh1, Ptdss2, Sspn, Xiap, Ints12, Nudt7, Htt, Ifit1, Abcd3, Lcp2, Myl9,
Herc4, Pde7b, Blvra, Wdr11, Dhx38, Prkdc, Pes1, Reg3g, Alkbh5, Ptms, Gypc, Mcpt1l1, Engase, Leo1, Acap2, St3gal1, C1qc, Pnpla7, Chmp3, Gmfb, Dnajc7, Emc8, Ruvbl1, Ndufv3-ps1, Stx1a,
Abcf2, Papln, Actn3, LOC100910370, MGC94199-2, Rcan1, Gpc1, Ark2n, Pmm1, Prcp, Ggcx, Eif1b, Ctsz, Psmd8, Hsph1, Ecpas, Clec11a, Gatad2b, Synpo, Kcnj5, Pex14, Aimp1, Rbfox2, Cyp4b1, Mapkapk3,
Btbd1, Rtn4, Dhx16, Rnh1, Lars2, Slk, Ppig, Prps2, Eva1b, Dimt1, Pdk1, Anxa9, Manba, Map2k4, M0RA79_RAT, Gpld1, Ddx28, Mypn, Rtf2, Nasp, Nqo1, Nrdc, Ankrd40, Arl6ip5, Accs,
Ctss, U2surp, Ttc38, Cyp4f6, Cth, Sf3a1, Ifitm2, Slc25a30, Slirp, Vav2, Syne3, Kif3a, Get1, Osbpl7, Nxf1, Snrpn, Kcnj2, Txndc5, Zfyve1, Mapkap1, Slc25a45, Rell1, Anpep, Adprs, Slc16a1,
Sap130, Atp7a, Reck, Brd4, Gcn1, Akap9, Cfhr4, Wbp11-2, Aspn, Sec24d, Ndufa2, Ltbp3, Eps15, Gngt2, Eif3j, Eml3, Sycp2, Jpt1, Ybey, Stard5, Sdhaf4, Septin3, Tomm40l, Tmsb15b2, Lrrfip2,
Amph, Xpo5, Casc3, Gorasp1, Lrrc4b, Prkcsh, Tmcc2, Rplp1, Syp, Cav2, Slc30a5, Gps1, Lyz2, Bltp3b, Cog4, Ghdc, Srrm1, Ap1s1, Dglucy, Zbtb1, Birc2, Ptprd, Crtc2, Casp8, Dhrs7c,
Xdh, Arhgef11, Dhrs1, Ubap1, Purg, Ash1l, Apool, Sync, Stk11, Ddb1, Itpr2, Ric1, Myd88, Chd4, Mapk12, Golm1, LOC100911110, Coro7-2, Pex13, Mme, Foxk1, Mettl2a, Dnajb4, Tgfbr2, Chchd2l2,
Cyp20a1, Ptprk, Tubgcp4, Pfdn2, Rmc1, Helb, Ccdc91, Armc1, Lsm1, Eif4h, Ube3a, Rab7a, Tmem47, Sil1, Bgn, Cog6, Homer1, Endod1, Pdhx, Mylk, Arfgap2, Wasl, Sarm1, Sf3a2, Npr3,
Qprt, Fntb, Atp6v1a, Psmd5, Mbnl1, Iws1, Gclm, Popdc2, Eloc, Tsg101, Tomm20, Mettl27, Abcg2, Cfap263, Clip1, Sncg, Gpat4, Exosc4, Srsf1, Tmed10, Mvk, Xylb, Rmnd5a, Vkorc1, Rasgrp2,
Esyt1, Gak, Vps18, Stxbp1, Nhp2, Dnaja1, Pign, Stk16, Tmx1, D3ZSF9_RAT, Fchsd2, Mtmr10, Btf3, Lrrc10, Cgn, Dipk2a, Fbp1, Ascc1, Tmod1, Cul2, Acox3, Pgap1, Rhag, Cd44, Ndufb9,
Vldlr, Ehbp1l1, Rnf181, Ebp, Rpl36, Hopx, Rad54l2, Ccdc9b, A0A0G2JXB7_RAT, Cobll1, Spag9, Hmgn2, Dnah6, Smtnl2, Ptbp1, Mcm6, Supt4h1, Hccs, Uba5, Taco1, Calb1, Serpina4, Pacsin1, Scly, Ctr9,
Mtx3, Cdc37l1, Gga3, Dip2a, Oga, Nme3, Nrgn, Gga2, Cnrip1, Pus7, Ppp2r1b, Tra2b, Rbbp4, Cltb, Cstf1, Grk5, Sbk2, Itsn1, Ptgfr, Mrps18b, Ireb2, Cemip2, Scn2a, Cdc23, Psmc4,
Lrrc47, Eif4g1, Cenpf, Pfkfb2, Ints14, Hibch, Myl12b, Ppp3r1, Insr, Rtn1, Dcakd, Slc7a5, Chchd5, Ogn-2, Cd274, Pin4, Vps51, Gosr1, Cpox, Gipc1, Tomm22, Atp6v1f, Gadd45gip1, Iqcb1, Pyroxd2,
Eif1ax, Mgrn1, Pcnx2, Pde12, Igfbp4, Capzb, Babam1, Arpp19, Septin8, Fah, Septin7, Plscr1, Golga7, Tbck, LOC102555377, Msh2, Ascc3, Ttc4, Nat8f4, Aip, Stard13, Mrpl53, Mamdc2, Heg1, Stx1b,
Aldh1a7, Ptpmt1, Hycc1, Fbxl17, Plek, Impdh1, Dyrk1b, Nudt21, Acaca, Eif2b1, Sbf1, Tma7, Med20, Dnajc8, Ext2, Msln, Ten1, Rps6, Stk39, Bin1, Acbd4, Mmab, Cdc42ep4, Tpd52, Nr2f6,
Abcb4, Raver1, Ces1a, Cluh, Tbxas1, Pcsk6, Cnnm3, Tapbpl, Gtf2f2, Nono, Ccdc47, Mtpn, Rpl13, Emc4, LOC100909593, Ifit3, Oxa1l, Polb, Slc38a2, Tnpo3, Pafah2, Slc39a13, Snap23, Myom3, Ptprb,
Ndufaf8, Isyna1, Sgta, Tep1, Nup107, Lyrm7, Ythdf3, Eef1b2, Ap1m1, Syngr1, Tuba8, Cibar1, Mvd, Alg11, Ghr, Tnni3k, Caskin2, Slc9a9, Ptprm, Parp12, Enoph1, Dennd5b, Pigs, Gnpda2, Vapa,
Mycbp, Rab5b, S100a10, Fahd2a, Tmed7, F1M8P6_RAT, Evi2b, Wnk1, Ash2l, Fdxr, D3ZX87_RAT, LOC259246-2, Rilpl1, Ambp, Tdp1, Glb1, Faf1, Gmpr2, Tapbp, Mkrn2, Cntfr, Serpinb10, Acsl4, Aspa, Maged1,
Arhgap12, Apbb1ip, Efr3a, Ntsr1, Bloc1s1, Gpihbp1, Pdcd2l, Fkbp1b, Ssr1, Setx, Pou2f1, Sdf4, Pcdh7, Hcls1, Coro1b, Ugdh, Rmnd1, Zfpl1, Nhlrc3, Spns1, Dpp8, Clybl, Nup50, Slc2a8, Prnp,
Mocs3, Tns3, Nefm, Eif3l, Ptbp2, Serping1, Lims2, Cfap298, Cdk2, Bckdk, Ints5, Wdr33, Cep43, Plpp6, Tagln3, Tmem38a, Zfp422, Mcm3, Hdgfl3, Lsm12, Baiap2, Cox7c, Zfp512, M0RAR2_RAT, Tmem109,
Tmx4, Neo1, Capza1, Tppp, Orai1, Asap1, Spryd4, Dok7, Yipf5, Wdr48, Dhx15, Tmem65, C7h8orf82, Rbm8a, Corin, Poglut1, Rps15, Chkb, Arhgef17, Htatip2, Hcfc2, Dhx8, Inip, Tax1bp3, Itgb3,
Hspb7, Trappc9, Cdc40, Art4, Fkbp3, Khdrbs3, Pxdc1, Gpx8, Map2k2, Spats2, Ciao1, Abl2, ENSRNOP00000066652, Tanc2, Znrd2, Ddx20, Npepl1, F1M3X3_RAT, Eif4g3, Thoc6, Lipt1, Cpne8, Smarcc2, Adi1, Atg101,
Ciao3, Ripk2, Mta3, Timm9, Tmem126b, Tmem63b, Ctsf, Rap1b, Rpa3, Sf3b1, Fads3, Rbm20, Camp, Sfxn5, Sufu, Ttll12, Elmo1, Scfd1, Morf4l1, Cul4b, Cep85, Rbx1, Card6, Lysmd2, Rnf114,
Pex7, Mettl5, Arhgap25, Gpx6, Fam53c, Parp3, Lrrc59, Nrm, Dhrs4, Aagab, Srp9, Lrrk2, Kiaa1191, Rab5if, Copb2, F1M663_RAT, Cd226, Mindy2, Ssrp1, Nr2f2, Pak2, Cnot11, Sin3a, Npc2, Rab23,
Acsm3, ENSRNOP00000057113, Ap3s2, Ap3m1, Rbl2, Tcaim, Taldo1, Itfg2, Trip12, ENSRNOP00000071322, Vasp, Ppp1r2, Pde4d, Flad1, Arfgap3, Ankrd17, Ppp2r3a, Pde4b, Rap2b, Dmac1, Sugt1, Ube2j1, Cavin4, Cyb5a, Il6st,
Ccm2, Rbm22, Alad, Celf2, Cnnm4, Reep6, Airim, Usp9x, Nle1, Itch, Golga4, Zng1a, Gtf2e2, Lamtor5, Dek, M0R3M3_RAT, Myh3, Gimap7, Lrrc58, Tbc1d7, Grb2, Dbi, Rftn2, Ccdc6, Nop10,
Ppp1r13b, Eif4ebp1, Mrc2, Pald1, Cope, Fundc1, Angel2, Grk2, Rbp4, Nars1, Ccdc63, Cd109, Mrpl12, Yars1, Gorasp2, Mcee, Thoc3, Tes, Aldh3a2, Rogdi, Slc4a1ap, Clptm1l, Esf1, Kidins220, Mbnl2,
Camta2, Bcas2, Ifi47, Smndc1, Sra1, Nucb1, F13b, Cd99, Usp7, Diablo, Mrps22, Styxl2, Hmgn1, Pgm3, Gimap1, Sergef, Zfp24, Ap1s2, Pter, Napb, Hmgcl, Msmo1, Gsta3l1, Dock1, Srsf4,
Metap1, Stat5b, Alpk2, Maip1, LOC100360095, Tssc4, Aarsd1, Ccdc124, Wdr59, Tek, Myo18a, Bola2, Tsnax, Capn6, Zfp39, Atpaf1, Stt3b, Sec23ip, LOC100910990-2, Fbxo3, Yipf6, Tp53i11, Nck1, Atp2b4, Vps13a,
Tcof1, Arpin, Borcs6, C1h19orf33, Fbxo7, Sh2d3c, Psmb6, Ndufa3, Rpl15, Tbc1d20, Tfip11, Ms4a6bl1, Fhod1, Tradd, Tspan33, Cert1, Mmrn2, Clpp, Otud6b, Septin6, Mturn, Extl3, Usf2, Chrm2, Smap1,
Pon1, Xrcc6, Capg, Wipf1, Txlna, S100a8, Igsf8, Atg2a, Exosc9, Mlf2, Rpl34, Mtmr2, Luc7l3, LOC103690022, Golga2, Hook1, Ube2n, Tm9sf1, Mrps15, Sts, Twsg1, Nop58, Exosc2, Gfpt1, Atp1a4,
Wdr24, Smu1, Ptrh2, Agtrap, Itgb2, Tubb6, Itgb1, Ddc, Mtcl1, Plxnd1, Mtm1, Morf4l2, Nucks1, Xrn1, Dcxr, Mrpl10, Pcp4l1, Plp2, Gpcpd1, Abtb2, Oma1, Relch, Igfbp5, Ints6, Lbr,
Gsta6, Chordc1, Ube2l3, Ror1, Vps37c, Epha2, F1M5X4_RAT, Coro6, Prob1, Atp6ap2, M0R789_RAT, Nmral1, Txnrd1, Sphk2, Naprt, Axl, Plekha5, Agtpbp1, Snx15, Sec13, Ptpn2, Pnkd, Otulin, Nfatc2ip, Thoc7,
Parp1, Wdtc1, Mif, Cenpv, Nipsnap1, Itga3, Mtmr14, Csad, Ssr4, Stat2, Cyp4f5, Rab3gap2, Rtca, Smdt1, Zyx, Mpdz, Fam110b, H2ac12, Smyd2, Sh3glb1, Aars2, Snrnp40, Bsdc1, Sec61a2, Dhrs7b,
Ube2v1, Pon2, Hdhd2, Antkmt, Slc29a1, Tpm3, Src, Pmpca, Cnot12, Taf6, Tspan14, Rala, Htra3, Snap29, Aldoc, Mcm7, Plac9, Adarb1, Pip4k2c, Timm17a, Ptpn3, Arhgap10, Ccny, Trappc2l, Fsd1l,
Lamtor1, Mdn1, Tsc2, Psmg4, Rpl27, Nipsnap3b, Efhd2, Mrps30, Atp5mc1, Heatr5a, Tomm6, Rnf126, Hectd4, Fbxo22, F1MAS3_RAT, Ccdc22, Prepl, Xpo1, Miga2, Parn, Arglu1, Ppil4, Chmp2a, Raph1, Pml,
Trappc6b, Synrg, Casp7, Cox6a2, Ndufaf1, Alg14, Sptbn2, Rragd, Ankrd44, Ralbp1, Agpat5, Hexa, Dcun1d3, Adk, Gfer, Nt5e, Csf1r, Strn, Abi3bp, Itgax, Nab1, Mrps14, Mnat1, Matr3, Ppat,
Smarce1, Rdh11, Prph, Psph, Hamp, Uggt1, Rfc4, Sgsh, Ddx23, Slc3a2, Ppp2r5e, L2hgdh, Mtpap, Q7TQ77_RAT, Aqp1, Usp4, Ghitm, Ripor2, Dnase1l1, Mark2, Gss, Degs1, Ring1, Mtfmt, Kctd12b,
Mrpl52, Mvb12b, Hmgb2-2, Serpinb6a, Furin, Ncbp1, Atg13, Hdhd5, Gramd4, Necap1, Prkn, Dad1, Hyal2, Mgst3, Coq8b, Srpk1, Lrrc46, Focad, Fbxw17, F11, Scaf4, Polr2i, Stard10, Pacs1, Sdhc,
Alg2, Clip2, Enah, G3bp1, Mocs1, Pcmtd1, Oxr1, Sart1, Gimap8, Gkap1, Myl1, Etl4, Vars2, Serpine2, Ubxn1, Aimp2, Pex16, Cplx2, Acox1, Ebag9, Hdac4, Ap1b1, Rfc1, Purb, Sidt2,
Dync2i2, Mef2c, Mgam, Gpsm3, Bcap29, Skp1, Wdr47, Bpgm, Rabggtb, Tpmt, Atp11a, Hp1bp3, Cog3, Hspbp1, Nkiras2, Rps20-ps11, Denr, S100a16, Sorbs1, Atox1, Amfr, Akt1, Hacd1, Arnt, Dcph1,
Ubap2, Mob1a, Ptrhd1, Gtf3c3, Gja1, Fkbp5, Mef2d, Myl12a, Rexo2, Cdc26, Yap1, Cd151, A0A0G2JX36_RAT, Khdc4, Pdcd11, Hnrnpul2, Nat10, Usp14, Dut, Cygb, Fkbp1a, Dynlt1, Rab3d, Bcap31, Znf354b,
Mcfd2, C2cd5, Selenos, Dmtn, Zfp148, Esyt2, Plgrkt, Nfkbib, Ankrd28, Phc2, Rdh14, Gfm1, Casp3, Cd38, Ddx39b, Slc39a14, Ssh1, Ecsit, Pigy, Rmdn3, Gask1b, Isoc1, Wbp2, Cfhr2, Tubg1,
Tmed3, Gstm4, Lmod1, Pgrmc1, Hdhd3, Shroom3, Dnajb6, Cfd, Cpsf7, Mat2a, Scgb1a1, Rab3a, Micu2, Commd10, Kars1, Cadm3, Tmsb10-ps6, Itpkb, Pfdn4, Prpf6, Lypla1, Arl1, Syvn1, Mrpl38, Adissp,
Ciapin1, Ache, Calcoco1, Atp7b, Yod1, Usp37, Hnrnpd, Mapk1, Hmgcs1, Snupn, Tfg, Armc8, Mcm3ap, Trio, Cog8, Paf1, Dennd10, Cnpy2, Pofut2, F1LZ11_RAT, Nfu1, Dpagt1, Ube2g2, Map3k4, Dennd4c,
Ubxn2a, Herpud1, Mrpl44, Tmem181, Dido1, Aprt, Fcgrt, Snrpd1, Oxsr1, Nme4, Lasp1, Taok1, Sdhaf3, Gap43, Tnrc6c, Ctbs, Cggbp1, Thy1, Mpdu1, Atat1, Prxl2a, Cnn3, Slc12a7, Ager, Pck2,
Stambpl1, Cr1l, Mxra8, Mthfd2l, Aaas, Asns, Cmbl, Gls2, Ran, Eif4a1, Plcd1, Klhl9, Pik3r4, Nabp2, Nbn, Ist1, Nudcd2, Fmo1, Sik3, Qars1, C2cd2, Cfap65, Ppm1g, Abcc1, Il16,
Smim5, Prpf38b, Pogz, Eif3g, Nf1, Vps37b, Psmd9, ENSRNOP00000067503, A0A0G2K099_RAT, Ndrg1, Ccdc97, Mapk8, Cd48, Tecrl, D3Z874_RAT, Prmt3, Ca8, Vps53, Pstpip1, F1LT30_RAT, Mims2, Lgalsl, Commd8, Myo1c, Pdp2,
Phospho1, Patj, Ppp3cb, Fdx1, Cnot1, Tom1l2, Ttc33, Map3k2, Cryl1, Txndc15, Atp1b4, Rbm3, Gpt, Rnf113a1, Uprt, Plaat3, Npy, Stx4, Arl3, Phf5a, Ddx25, Ranbp9, Prpf18, F1LYI5_RAT, Rpusd3,
C1qb, Cd47, Lipa, Uri1, Tsr2, Nudt1, Tsc22d3, Mical1, Tbcb, Isoc2a, Tor1a, C13h1orf116, Ephb4, Tmem163, Csnk1a1, Pten, Ddx42, Snrpf, Lbp, Exoc5, Nhsl1, Rbm4, Gclc, Ppm1l, Dcbld2,
Hgd, Stab1, Iqgap2, Hsd11b1, Enpp4, Ankle2, Cog1, Prkab2, Exoc2, Cnp, Plac8, Cst3, Lman2, Mrps17, Zfand5, Rasip1, Pygl, Tjap1, Ankzf1, Rps6ka5, Ube2h, Micall2, Gtf2h3, Sco1, Dnajb5,
Mtch1, Crybg3, Zmym2, Tbc1d24, Tpsab1, Ubr4, Brcc3, Btnl9, Itgb4, Hat1, Fto, Timcc, Proc, Syncrip, Rhoa, Rnpepl1, Bfar, Nap1l1, Thbs4, Abcb8, Clcn3, Clns1a, Inpp5j, Dusp3, Rab6b,
Fpgt, Vps52, Pdcl, Rrp12, Prex1, Ilk, Acbd5, Golph3, Pnn, Arhgap44, Smg5, Penk, Gfra2, Fdft1, Mllt1, Rab31, D3ZAS1_RAT, Tm9sf4, C10h17orf75, Shmt1, C1qa, Psmd12, Nat14, Gcsh, Gpd2,
Kcnip3, Ncor2, Atg16l1, Prodh1, Aasdhppt, Ppp1r12a, Fubp3, Mak16, Clec4f, Bicd2, Shoc2, Th, Bmal1, Elob, Sqor, Erc2, Asl, Ifih1, Dctn4, Acbd3, Zfp330, Upf2, Fkbp14, Ehmt2, Inka1,
Sirt1, D3ZL40_RAT, Rchy1, Chtopl1, Wapl, Timm13, Sec23a, Ctsd, Tbrg4, Sumo1, Cct6b, Plpbp, Gars1, Vmp1, Irgm, Paics, Agps, Tyw5, Btaf1, Ranbp10, Cib1, Golga1, Tll1, Sox9, Ddx46,
Foxj3, Entpd2, Crbn, Adamtsl4, Arl6ip6, Rbm14, Nudt5, Stk25, Nob1, Dock11, Pard3b, Qtrt2, Gpx7, Vwa5al1, Mrpl41, Rab14, Lsp1, Olfml3, Ttc17, Bcl10, Col1a2, ENSRNOP00000066904, Ap1ar, Luc7l2, Man2b1,
Flot1, Ogfod2, Lamp1, Enpep, Gp9, Xpo4, Map6, Cbr4, Kpna1, Ndor1, Nxn, Fdps, Sh3glb2, Swap70, Pura, R3hdm1, Pklr, Elovl1, C7h8orf33, Mvb12a, Atp13a1, Gna13, Slc25a51, Psmb7, Timm44,
Mettl26, Erlin2, Ckmt1, Coprs, Tceal5, Epb41, Borcs7, Nr2c2, Slc22a3, Lrrc17, Coa4, Asap2, Rab27a, Eif6, Galnt10, Cbr1, Mfsd6, Pard3, Mrpl18, Abcb6, Rab43, Ahcyl1, Wdfy2, Apbb1, Ppp1r14b,
Ddx3y, Rbmxl1, Tsc22d2, Vps25, Mid1, Septin10, Eef1akmt2, Eif2a, Arl10, Tubgcp2, Dnajc4, Osbpl6, Cox16, Rapgef2, Ldlrap1, Rpa1, Ubr7, Hint3, Bad, Zpr1, Smim8, Tbce, Tmem100, Wipi1, Adam10,
Naxd, Shtn1, Ftsj3, Abl1, Isoc2b, Ikbip, Dtd1, Evl, Nudt3, Ccdc93, Plcg2, Stx8, Zer1, Krt82, Fhip1b, Eral1, Atxn2l, Serpinb9, Plcxd3, Itga7, Nup85, Srpk3, Fbxo40, Lemd2, Mrpl39,
Srpk2, Nup98, Rnaseh2a, Micos10, Pom121, Socs2, Nmnat1, Ephx1, Cpsf4, Pick1, Rap1gap2, Ubqln1, Traf6, Gas1, Syap1, Arhgef40, Tmem205, Inpp5a, Tango2, C4bpa, Osbpl11, Itgb1bp1, Thada, Nptn, Rxra,
Arhgap5, Ganab, Naxe, Fam120c, Phaf1, Dnmt1, Ryr1, Pld3, Pdlim7, Exoc6, Pigw, Mst1, Spon1, Cnn2, Cast, Pcbp3, Nsf, Aldh8a1, Chuk, Rdh10, Plxdc1, Sema4d, Pex5, Myh7b, Ap4e1,
Fbln1, Tcea3, Osbpl3, Dnajc16, Babam2, Dpep2, Sipa1l2, Trim23, Exoc6b, Vasn, Cox20, Cntf, Wars1, Zfp143, Gpr161, Ptk2, Gsk3b, Kif1c, Rpl22, Dmpk, Septin4, Emc7, Ptpn23, Ace2, Ube2z,
Dcaf7, Pagr1, Lzic, F1M3Y3_RAT, Man2b2, Prpf38a, Cyp51, Fer1l5, Slc44a2, Ncstn, Trim28, Tubgcp6, Scamp1, Commd9, Pir, Dffa, Tmem161a, Snf8, Rgn, Mical2, Plxna4, Ero1a, Sh3bp5, Mapre3, Guf1,
Gstz1, Eif2ak2, Arhgef10, Cpne6, Prpsap1, Slc29a2-2, Nmt1, LOC100360087, Rps15a, Mavs, Serpina6, Tut7, Hars1, Hacl1, Agpat2, Tmlhe, Ndufv3, Opcml, mt-Nd4, Nudt8, Lpin1, Fgf1, Myct1, Dynlt3, Mepce,
Krit1, Rab11fip1, Usp24, Pnkp, Kyat3, Arhgap23, Nat2, Tbx20, Tgoln2, Xab2, Clasp1, Smok2a, Csnk2a2, Rhoj, Cd276, Krt222, Ctf1, Slc38a10, Dnajc19, Tmem234, Plp1, Naa50, Spin1, Wac, Nubpl,
Fkbp4, Tmem120a, Mea1, Fgl2, Nos3, Slc25a10, Ppa1, Gpm6a, Phactr2, Pitpna, Cul4a, Mrpl1, Dnaja4, Yrdc, Hnrnpab, Heatr6, Tusc3, Tp53i3, Nomo1, Ddx56, Pa2g4, Tpd52l1, Srp14, Mapre1, Krt19,
Serinc1, Ppl, Atp2b3, Enpp5, Prrc2b, Arf4, Lsm5, Slc6a2, Aup1, Cd300lg, Igfbp7, Hmgb3-2, Scaf8, Dnajc28, Sema3c, Lamtor3, Acsl6, Rpl36a, Coro7, Serpinb2, Pggt1b, Ccar2, Myo18b, Cep131, Snrk,
Ctsh, Tjp1, Ophn1, Vnn3, Dmac2l, Mlycd, Dag1, Prune2, Dap, Cdipt, Lyrm4, Srf, Carns1, A2m, Hspa2, Capn2, Plcd3, Tkfc, Dhrs9, Slc28a2, Qsox1, Cpd, Cmpk2, Lmf2, Gucy1a2,
Nrp1, Itpr1, Adck5, Wars2, C1qbp, Ttc27, Lgals8, Cyba, Apeh, Sike1, Lin28b, Tmf1, Aif1, Uba6, Rbmx, Hic1, Trappc4, E2f4, Nt5dc3, Gk, Mettl22, Skic8, Rps16, Trappc11, Cwc27,
Pigt, Med11, Slc43a3, Ctnnbip1, Thnsl2, Gart, Eef2k, Gpc6, Tspan2, Cenpc, Larp7, Rpp30, Vti1a, Mcrip2, Mios, Ythdf1, Xpot, Ahnak2, Rras, Txnl1, Pex26, Zc3h18, HVR01_RAT, Kcnj8, Dnm2,
Naa10, Hnrnpf, Irs1, Ankmy2, Pabir2, Niban2, Rfc3, Nudt14, Erg, Tmem245, Rufy3, Nup205, Fer, Golt1b, Hif1an, Prkag2, Cap1, Uqcc1, Dnajc3, Ccdc167, Sdhaf2, Prr12, Dhx58, Stx6, Selenow-2,
Ccpg1, Pam16, Mrps28, Sp1, Gramd2b, Fn1, Hmox2, Mfn2, Fxyd6, Klhl22, Sgf29, Gas7, Cacnb2, Mgat2, Ptgis, Dusp22, Smg7, Aldh18a1-2, Cacna2d1, Dusp12, Apol11a, Arsl, Nav1, Ppp1r3d, Chmp5,
Creg1, Hoxb5, Ubap2l, Sgcb, Otub1, Gtf2a1, Mettl15, Impa1, Clec2g, Pacc1, Nrf1, B3gat3, Inf2, Pole3, Brd3, Bnip1, Itga9, Dtnb, Pdxk, Cfap36, C1h15orf40, Nit1, Tmem131, Stat1, Cdk6,
Sumo2, Rtcb, Perm1, Washc1, Gtpbp8, Galnt5, Grb14, Pin1, Kpna3, Gng12, Fbxo4, Cpsf6, Polr2c, Apc, Mettl14, Rab3c, Epn3, Mcat, Pdcd10, P4ha2, Nkx2-5, Appl2, Fcnb, Pgls, Mier1,
Tbk1, Dctn2, Ankub1, Hacl2, Keap1, Gsta5, Macc1, Eif2s2, Cacul1, Itgb1bp2, Tatdn3, Ubl3, Eln, Hyi, Dhrs13, Scrn1, Serinc3, Snx4, D4ADM5_RAT, Lrrc32, Strn4, Ubac2, Esrrg, Cspg4, Zfand3,
Ap2s1, Lama4, Maea, Afdn, Pla2g2a, Ccn2, Urod, Cic, Ccdc92, Mast2, Wiz, Ddx41, Fat1, Fbln2, Spock2, Rbbp9, Rcsd1, Tubb4a, Wdr91, Adam9, Rbm38, Rbbp6, Tor1b, Rpp38, Arpc1b,
Cdan1, Scaf11, Ubxn6, Ubfd1, Gnao1, Rab5c, Cdc27, Fermt2, Hdac5, Ccser2, Hbe1, Aox4, Abcb7, Ubl7, Kmt2d, Cdh16, Thbs3, Actn1, Tfpi, Preb, Igbp1, Abhd1, Icmt, Grk4, Eef1akmt1,
Nucb2, Coa3, Mtif2, Pvr, Ppp2r2d, Gtf3c2, Mpp2, Mecp2, Akr1c3l1, Pafah1b1, Crip1, Gabpb1, F13a1, Agpat3, Scn7a, Lpl, Stard3, Jcad, Commd6, Mink1, Rcor1, Get3, Tmem214, Impg1, Pptc7,
Trip10, Dtymk, Nadk, Anks1b, Cox4i2, Trim33, Pbx1, Ptpn21, Sema4b, Tmem42, Slc37a1, Fuca2, Gp1bb, Osbpl9, Plcl2, Med9, Micall1, Phospho2, Dnm1, D3ZHM9_RAT, Parp10, Ube2v2, Ndufb3, Rab6a, Ago1,
Mnmip1, Rab18, Rps29-ps15, Paip2, Tbc1d15, Taf15, Sec24a, Dr1, Klhdc8b, Tnrc6b, Morc3, Arf3, Dcaf5, Cryzl1, Tmem175, Mzt1, Cdc37, Cdc34, Ago3, Rabif, Gng10, Cdk2ap1, Exoc4, rCG_34378, Ufsp2,
Osbp, Abca8, Mtss1, Tomm34, Sirt5, Galnt2, Gmpr, Hmga1, Dhx29, Lpp, Yif1b, Ctnna3, Ttc1, Tsen34, Arhgef1, Tmem33, Trim54, D2hgdh, Recql, Akt2, M0R692_RAT, Unc13d, Ctps2, Map4k5, Gnb3,
Msra, Sf3b5, Mrpl45, Immp1l, Etfbkmt, Ube4b, Eif3d, Ppic, Hnrnpc, Polr3d, Spcs3, Usp15, Hdac7, Xirp2, Por, F1M7L9_RAT, D3ZME3_RAT, Ssbp2, Ltbp1, U2af2, Ptpn11, Ddx6, Ykt6, Pak4, Cpn1,
Med4, Minpp1, Psma4, Dnlz, Slc11a2, Pdk3, Glyat, Rabgap1, Ssbp1, Fndc3a, Ptpn7, Irf2bp1, Ndufaf6, Flii, Sfr1, Rps23, Eif4g2, Xrcc4, Plekhm2, Nsun2, Gcc2, Epb41l3, Lipt2, Cpsf3, Adhfe1,
Pla2g7, Cops3, Papss1, Arfgef2, Coq6, Uba7, Ro60, Tm9sf2, Eloa, Trim72, Lyrm2, Lpcat3, Numa1, Ptges3, Cmklr1, Dnajc25, Myo10, Paxbp1, Atad1, Top2a, Rps6ka1, Gyg1, Smarca5, LOC687780-2, Pole4,
Pofut1, Gtpbp4, Myef2, Ppa2, Scn4b, Macroh2a1, Scarf1, Dnaaf5, Arap1, LOC679739-2, Wdr5, Fbll1, Nt5c3b, Cyb5b, Lrrn1, P4ha1, Fam169a, Rint1, Rad50, Eif3m, Efnb1, Jam3, B3glct, Gzmf, Borcs5,
Stxbp6, Ca14, Stmn1, Zfr, Pdcd5-2, Sacs, Lrrc14b, Chmp4b, Tfb2m, Dars2, Kdm8, Nfib, Foxo3, Lhpp, Stxbp2, Toe1, Ampd2, Metap2, Pex19, Mybbp1a, Irag1, Rab12, Rab13, Bmp1, Hacd2,
Rnpep, Emd, Stom, Synj2, Ppil3, Hddc3, Rpl19, Pdgfra, Uqcc2, Twnk, Pcyox1l, Ppp3cc, Dock9, Mtres1, P2rx5, Psmb4, Drap1, Cgnl1, Tbl2, Palm, Dhrsx, Atxn3, Dynll1, Cd14, Pycr2,
Smarcc1, Unc45a, Uso1, Mapt, Bsg, Mpv17, Thrap3, Atp2c1, Prom1, Ipo5, Hmgn5, Actr3, Nmt2, Lrg1, Smim26, Srm, Mmaa, Smpd4, Rap1gap, Fitm2, Spink8, Shpk, Fig4, Gar1, Hbq1b,
Pank2, Ehhadh, Gmps, Acot8, LOC100911363, Usp19, Plbd1, Prune1, Entpd5, Egln1, Ostf1, Mustn1, Plscr4, Selenon, Mrpl51, Slc12a4, Pum2, Hdgf, Vps11, Mgst1, Tomm40, Ccndbp1, Ctnnal1, Tcp11l1, Hnrnpdl,
Rpl24, Klhl40, Hykk, Ube2d1, Fam13c, Zhx2, Shc1, Mrpl54, Aifm2, Nos1ap, Usp39, Casp2, Scaf1, Serhl2, A0A0G2JY70_RAT, Cacybp, Acot13, Usp38, Klhl7, Ralgapb, Rpl23a-ps20, Dcaf13, Tars3, Coq10a, Ubqln2,
Kalrn, Dnase2, Ppp1r12c, Hpcal1, Ripor1, Cpne7, Depdc5, Abca9, Gnb4, Gimap9, Lyrm1, Tnpo1, Napa, Homer3, Slc27a1, Prkra, Hdgfl2, Ift140, Myo1b, Dpf2, Aebp1, Ylpm1, Aspscr1, Coxfa4l2, Ppp4r3a
